Organism: Mus musculus
Source: Alliance of Genome Resources disease annotations
Evidence codes: IEA electronic annotation

Associated genes (36):
- Ager (advanced glycosylation end product-specific receptor): implicated via orthology, IEA based on AGER (Hsa)
- Apoc3 (apolipoprotein C-III): marker via orthology, IEA based on APOC3 (Hsa)
- C3 (complement component 3): marker via orthology, IEA based on C3 (Hsa)
- Ccl12 (C-C motif chemokine ligand 12): marker via orthology, IEA based on CCL2 (Hsa) | implicated via orthology, IEA based on CCL2 (Hsa)
- Ccl2 (C-C motif chemokine ligand 2): implicated via orthology, IEA based on CCL2 (Hsa) | marker via orthology, IEA based on CCL2 (Hsa)
- Cd40lg (CD40 ligand): implicated via orthology, IEA based on CD40LG (Hsa)
- Cfb (complement factor B): marker via orthology, IEA based on CFB (Hsa)
- Cfh (complement component factor h): implicated via orthology, IEA based on CFH (Hsa)
- Cfhr4 (complement factor H-related 4): implicated via orthology, IEA based on CFH (Hsa)
- Col1a1 (collagen, type I, alpha 1): marker via orthology, IEA based on COL1A1 (Hsa)
- Crp (C-reactive protein, pentraxin-related): implicated via orthology, IEA based on CRP (Hsa)
- Csf1 (colony stimulating factor 1 (macrophage)): marker via orthology, IEA based on CSF1 (Hsa)
- Ctla4 (cytotoxic T-lymphocyte-associated protein 4): implicated via orthology, IEA based on CTLA4 (Hsa)
- Egf (epidermal growth factor): marker via orthology, IEA based on EGF (Hsa)
- Fcgr2b (Fc receptor, IgG, low affinity IIb): implicated via orthology, IEA based on FCGR2A (Hsa)
- Fcgr3 (Fc receptor, IgG, low affinity III): implicated via orthology, IEA based on FCGR2A (Hsa)
- Fcgr4 (Fc receptor, IgG, low affinity IV): implicated via orthology, IEA based on FCGR3A (Hsa)
- H2-Aa (histocompatibility 2, class II antigen A, alpha): implicated via orthology, IEA based on HLA-DQA1 (Hsa)
- H2-Eb1 (histocompatibility 2, class II antigen E beta): implicated via orthology, IEA based on HLA-DRB1 (Hsa)
- H2-Eb2 (histocompatibility 2, class II antigen E beta2): implicated via orthology, IEA based on HLA-DRB1 (Hsa)
- Ifng (interferon gamma): marker via orthology, IEA based on IFNG (Hsa)
- Il1rn (interleukin 1 receptor antagonist): marker via orthology, IEA based on IL1RN (Hsa)
- Itgam (integrin alpha M): implicated via orthology, IEA based on ITGAM (Hsa)
- Klkb1 (kallikrein B, plasma 1): implicated via orthology, IEA based on KLKB1 (Hsa)
- Mbl2 (mannose-binding lectin (protein C) 2): implicated via orthology, IEA based on MBL2 (Hsa)
- Mpo (myeloperoxidase): implicated via orthology, IEA based on MPO (Hsa)
- Nr3c1 (nuclear receptor subfamily 3, group C, member 1): marker via orthology, IEA based on NR3C1 (Hsa)
- Otub1 (OTU domain, ubiquitin aldehyde binding 1): marker via orthology, IEA based on OTUB1 (Hsa)
- Pdcd1 (programmed cell death 1): implicated via orthology, IEA based on PDCD1 (Hsa)
- Snrpe (small nuclear ribonucleoprotein E): implicated via orthology, IEA based on SNRPE (Hsa), Snrpe (Rno)
- Tlr9 (toll-like receptor 9): implicated via orthology, IEA based on TLR9 (Hsa)
- Tnf (tumor necrosis factor): marker via orthology, IEA based on TNF (Hsa)
- Tnfrsf11b (tumor necrosis factor receptor superfamily, member 11b (osteoprotegerin)): marker via orthology, IEA based on TNFRSF11B (Hsa)
- Tnfrsf1a (tumor necrosis factor receptor superfamily, member 1a): marker via orthology, IEA based on TNFRSF1A (Hsa)
- Tnfrsf1b (tumor necrosis factor receptor superfamily, member 1b): implicated via orthology, IEA based on TNFRSF1B (Hsa)
- Vcam1 (vascular cell adhesion molecule 1): marker via orthology, IEA based on VCAM1 (Hsa)

Disease: lupus nephritis
A glomerulonephritis that is characterized by inflammation of the kidneys resulting from systemic lupus erythematosus.
Identifier: DOID:0080162
Synonyms: Lupus Glomerulonephritides; Lupus Glomerulonephritis; Lupus Nephritides; SLE nephritis; Systemic Lupus Erythematosus with Nephritis
Parent terms: is a nephritis; is a glomerulonephritis; is a systemic lupus erythematosus
